positive regulation of regulatory T cell differentiation
Rattus norvegicus, Gene Ontology annotations

Any process that activates or increases the frequency, rate or extent of differentiation of regulatory T cells.

Identifier: GO:0045591
Synonyms: positive regulation of regulatory T lymphocyte differentiation; positive regulation of regulatory T-cell differentiation; positive regulation of regulatory T-lymphocyte differentiation; positive regulation of suppressor T cell differentiation; positive regulation of suppressor T-cell differentiation; up regulation of regulatory T cell differentiation
Parent terms: is a positive regulation of T cell differentiation; is a regulation of regulatory T cell differentiation
Regulates: positively regulates regulatory T cell differentiation
Child terms with annotated genes: positive regulation of CD4-positive, CD25-positive, alpha-beta regulatory T cell differentiation (6)
Aspect: biological process
Evidence codes: IDA direct assay; IEA electronic annotation; IMP mutant phenotype; ISO sequence orthology; ISS sequence or structural similarity

Genes annotated directly (8):
- 4930438A08Rikl (RIKEN cDNA 4930438A08 gene like): involved in, IEA
- Btn2a2 (butyrophilin, subfamily 2, member A2): acts upstream of or within, ISO
- Carmil2 (capping protein regulator and myosin 1 linker 2): acts upstream of or within, ISO
- Foxp3 (forkhead box P3): acts upstream of or within, ISO | involved in, ISO
- Il2 (interleukin 2): involved in, IDA PMID:6233372
- Kat5 (lysine acetyltransferase 5): involved in, ISS; ISO
- Lao1 (L-amino acid oxidase 1): involved in, IEA
- Mir214 (microRNA 214): involved in, IMP PMID:30287503

Genes annotated directly: involved in, IEA; ISO (6):
- Bcl6 (BCL6, transcription repressor)
- Il4i1 (interleukin 4 induced 1)
- Dusp10 (dual specificity phosphatase 10)
- Ambra1 (autophagy and beclin 1 regulator 1)
- Foxo3 (forkhead box O3)
- Tgfb1 (transforming growth factor, beta 1)

Genes annotated directly: involved in, ISO (7):
Cd46, Lgals5, Lilrb4, RT1-M3-1, Socs1, Sox12, Vsir

Further genes annotated to more specific terms (5):
Gimap5 Il2rg Klhl25 RT1-Da RT1-Db1
